Organism: Homo sapiens
Source: Enrichr library Rummagene signatures
Set type: gene sets mined from supplementary tables of open-access papers
Resource: https://rummagene.com/

Labelled up (15):
HSPA1A, HLA-DQB2, HLA-DRB5, ID1, HSPA1B, HSPA4, HLA-DRB3, CTSV, HLA-DRB4, HLA-DRB1, HSPA1L, HSPA2, CTSL, IFI30, HLA-DQB1

Gene list: PMC5987482-12864 2018 4810 MOESM5 ESM.xlsx-Iso3 Up Down-Unnamed 25
Study: PMC5987482
